# regulation of lipopolysaccharide-mediated signaling pathway

Organism: Mus musculus
Source: Gene Ontology annotations
Aspect: biological process
Evidence codes: IDA direct assay; IEA electronic annotation; ISO sequence orthology

Any process that modulates the frequency, rate or extent of signaling in response to detection of lipopolysaccharide.

Genes annotated directly (5):
- Tut4 (terminal uridylyl transferase 4): acts upstream of or within, IDA PMID:16643855
- Ptpn11 (protein tyrosine phosphatase, non-receptor type 11): involved in, IEA
- Ptpn6 (protein tyrosine phosphatase, non-receptor type 6): involved in, IEA
- Cd84 (CD84 antigen): involved in, IDA PMID:20628063
- Cx3cl1 (C-X3-C motif chemokine ligand 1): involved in, IEA; ISO

Genes annotated directly: involved in, ISO (7):
Cd55, Cd55b, Trim12c, Trim30a, Trim30c, Trim30d, Trim5

Further genes annotated to more specific terms (20):
Acod1 Bmp6 Cactin Cd14 Cd180 Defb21 Ltf Ly86 Ly96 Mif Nfkbil1 Prdm1 Prdx2 Prkca Sash1 Scimp Sirpa Tnfaip3 Traf6 Trib1

Identifier: GO:0031664
Synonyms: regulation of lipopolysaccharide-mediated signalling pathway; regulation of LPS-mediated signaling pathway
Parent terms: is a regulation of response to biotic stimulus; is a regulation of signal transduction; is a regulation of response to external stimulus
Regulates: regulates lipopolysaccharide-mediated signaling pathway
Child terms with annotated genes: negative regulation of lipopolysaccharide-mediated signaling pathway (11); positive regulation of lipopolysaccharide-mediated signaling pathway (11)
